Organism: Danio rerio
Source: FishEnrichr library GO Biological Process GeneRIF Predicted zscore
Set type: genes predicted for the term from their co-expression with genes already linked to it

Genes (70):
akt2, alcamb, amotl2a, arf1, cad, cd180, cd2ap, cemip2, cldnb, clint1a, csf3a, ctsba, cxcl8a, cxcl8b.1, cyp2aa9, dusp6, enpp1, fgfr1a, foxa3, fzd7a, gadd45ab, gata6, gspt1l, havcr1, ifi30a,
igf2b, il1b, il4r.1, inppl1a, jdp2b, klf6a, krt8, lama1, lamb1a, mafba, mmp13a.1, mttp, net1, optn, pak2a, panx1a, pard6gb, pitpnaa, pmaip1, prdm1a, prpf8, ptbp1a, ptgs2a, rbp7a, rgs2,
sdc4, sec24d, slc16a1b, slc7a7, socs3a, tcf3a, tlr1, tlr20.2, tnfa, tnfb, tnfrsf1a, trib3, trpv1, tspan36, vangl2, wee1, wls, xbp1, yap1, ybx1

Gene set: alcohol metabolic process (GO:0006066)
